Cell type: Non-classical monocyte, Blood
Species: Homo sapiens
Database: CellMarker 2.0
Cell Ontology: CL:0000875
Papers: Surface APRIL Is Elevated on Myeloid Cells and Is Associated with Disease Activity in Patients with Rheumatoid Arthritis. The Journal of rheumatology 2015 (PMID 25729037) | Sex Differences in Older Adults' Immune Responses to Seasonal Influenza Vaccination. Frontiers in immunology 2019 (PMID 30873150) | GMM-Demux: sample demultiplexing, multiplet detection, experiment planning, and novel cell-type verification in single cell sequencing. Genome biology 2020 (PMID 32731885) | No detectable alloreactive transcriptional responses under standard sample preparation conditions during donor-multiplexed single-cell RNA sequencing of peripheral blood mononuclear cells. BMC biology 2021 (PMID 33472616) | Activated Platelets Convert CD14+CD16- Into CD14+CD16+ Monocytes With Enhanced FcγR-Mediated Phagocytosis and Skewed M2 Polarization. Frontiers in immunology 2021 (PMID 33488616) | Persistent Systemic Inflammation in Patients With Severe Burn Injury Is Accompanied by Influx of Immature Neutrophils and Shifts in T Cell Subsets and Cytokine Profiles. Frontiers in immunology 2021 (PMID 33584717) | Innate Immune Cytokine Profiling and Biomarker Identification for Outcome in Dengue Patients. Frontiers in immunology 2021 (PMID 34335578) | High Interferon Signature Leads to Increased STAT1/3/5 Phosphorylation in PBMCs From SLE Patients by Single Cell Mass Cytometry. Frontiers in immunology 2022 (PMID 35185925)
Tissue: Blood
Condition: normal

Marker genes (3):
- CD14 (CD14 molecule): experiment (PMID 25729037, 32731885)
- FCGR3A (Fc gamma receptor IIIa): reported as CD16; experiment (PMID 25729037, 30873150, 32731885, 33472616, 33488616, 33584717, 34335578, 35185925)
- HLA-DR: experiment (PMID 30873150)
